# oxygen sensory neuron

Organism: Caenorhabditis elegans
Source: Alliance of Genome Resources curated wild-type expression

Neuron that senses and responds to oxygen.

Genes expressed here (1):
- sad-1 (Serine/threonine kinase SAD-1): (Nematoda Life Stage, in situ reporter) PMID:24910101

Further genes annotated to more specific terms (194):
gcy-36, toe-2, rig-4, nphp-1, che-3, egl-1, egl-2, sra-11, dyf-11, lgc-41, nekl-1, frpr-16, rdl-1, ins-1, pdf-1, tax-4, sax-7, nhr-6, sra-10, eat-20, pitp-1, gcy-33, gcy-34, npr-19, str-233,
tbb-4, ins-7, top-1, tmc-1, osm-9, Y55D5A.1, unc-86, srv-32, acc-2, cor-1, arrd-4, ceh-88, flp-13, mgl-3, abl-1, ceh-38, nlp-3, osm-6, mir-791, nphp-2, pdfr-1, ins-3, lin-41, hmbx-1, rabs-5,
dkf-2, oig-8, hmr-1, lin-4, srh-7, gcy-37, glb-5, inx-19, glr-1, ceh-41, lim-7, ins-4, srt-68, nphp-4, daf-28, lgc-56, zfh-2, flp-21, gpa-8, nekl-4, cho-1, ceh-100, tax-2, mab-7, egl-13,
flp-17, flp-11, csk-1, lgc-38, tol-1, ceh-48, malt-1, sri-12, lin-14, ceh-13, zig-4, ace-4, gcy-9, arcp-1, eol-1, ceh-39, flp-20, ceh-9, mom-4, snf-3, mig-13, vab-3, tyra-3, mab-21, srj-24,
sng-1, cst-1, ceh-82, gcy-31, dop-6, src-1, flp-8, lin-17, ceh-21, glb-34, npr-1, dmd-9, flp-12, flp-10, srg-14, clc-6, ahr-1, arl-13, mnm-2, dyf-2, plc-1, catp-8, daf-25, srh-11, srg-25,
del-4, unc-62, unc-17, dop-4, ceh-74, F49H12.4, ncs-1, gcy-35, pdl-1, flp-19, nlp-58, che-2, ceh-54, mab-5, gcy-25, flp-3, srsx-30, ace-3, sra-23, mapk-15, eat-4, sra-28, trp-1, sra-25, npr-4,
cam-1, ani-1, ceh-37, gcy-32, eppl-1, nsy-7, ceh-23, pig-1, ceh-89, pef-1, hlh-29, frpr-18, olrn-1, ceh-20, egl-46, dop-5, nhr-83, ocr-2, srd-4, egl-4, lin-32, alr-1, ceh-30, tba-9, cst-2,
srm-4, lad-2, npr-17, exc-7, ets-5, gcy-1, ceh-44, nlg-1, pmk-3, soem-1, ceh-58, lin-39, grdn-1, ncx-5, eya-1, cah-2, unc-47, fax-1, pdf-2

Identifier: WBbt:0008432
Parent terms: is a sensory neuron
Child terms with annotated genes: AQR (69); PQR (103); BAG (85); URX (83)
